GO term: pyrimidine nucleobase metabolic process
Species: Aspergillus nidulans FGSC A4
Database: Gene Ontology annotations
Description: The chemical reactions and pathways involving pyrimidine nucleobases, 1,3-diazine, organic nitrogenous bases.
Identifier: GO:0006206
Synonyms: pyrimidine base metabolic process; pyrimidine base metabolism
Parent terms: is a nucleobase metabolic process; is a pyrimidine-containing compound metabolic process
Child terms with annotated genes: pyrimidine nucleobase catabolic process (1); pyrimidine nucleobase biosynthetic process (9); thymine metabolic process (1)
Aspect: biological process
Evidence codes: IBA biological aspect of ancestor

Genes annotated directly (1):
- ANIA_06325 (putative pyrimidine 5'-nucleotidase): involved in, IBA

Further genes annotated to more specific terms (10):
ANIA_05909, cpa-1, ANIA_03591, pyrG, ANIA_05884, pyrABCN, ANIA_00490, ura6, ANIA_00919, ANIA_10131
